PMC8101246-41016 2021 241 MOESM2 ESM.xlsx-E Up-Regulated And down-regulat-Unnamed 1
Homo sapiens, Enrichr library Rummagene signatures

Study: PMC8101246
Set type: gene sets mined from supplementary tables of open-access papers
Resource: https://rummagene.com/

Labelled up (30):
CLU, KGD4, TGM2, STOM, CISD1, SNCG, MAPT, S100A4, ATP5IF1, NIT2, CRP, NDUFS6, NDUFA7, SAA1, SNCB, SAA2, GAP43, LRG1, RALA, HBA1, EPDR1, STMN1, VWF, SSB, EDC4,
HSPE1, VTN, ASTN1, HBA2, LDHB
